Organism: Rattus norvegicus
Source: miRDB v6.0
Method: targets predicted by MirTarget, scored from 50 to 100; a score above 80 is most likely real

Predicted targets, score 80 to 90 (50):
- 6030498E09Rikl (RIKEN cDNA 6030498E09 gene like)
- Anapc1 (anaphase promoting complex subunit 1)
- Arhgap17 (Rho GTPase activating protein 17)
- Arih1 (ariadne RBR E3 ubiquitin protein ligase 1)
- Bsn (bassoon (presynaptic cytomatrix protein))
- Ccnj (cyclin J)
- Ccnt2 (cyclin T2)
- Clec10a (C-type lectin domain containing 10A)
- Cry1 (cryptochrome circadian regulator 1)
- Dnm1 (dynamin 1)
- Erich4 (glutamate-rich 4)
- Foxs1 (forkhead box S1)
- Git1 (GIT ArfGAP 1)
- Gpr149 (G protein-coupled receptor 149)
- Gucy1a1 (guanylate cyclase 1 soluble subunit alpha 1)
- Hapln4 (hyaluronan and proteoglycan link protein 4)
- Hbp1 (HMG-box transcription factor 1)
- Homer1 (homer scaffold protein 1)
- Kctd8 (potassium channel tetramerization domain containing 8)
- Kiaa0232 (KIAA0232 homolog)
- Lypla1 (lysophospholipase 1)
- Mc4r (melanocortin 4 receptor)
- Mcf2l (MCF.2 cell line derived transforming sequence-like)
- Meis2 (Meis homeobox 2)
- Ncapd3 (non-SMC condensin II complex, subunit D3)
- Ndst1 (N-deacetylase and N-sulfotransferase 1)
- Nfat5 (nuclear factor of activated T-cells 5)
- Nono (non-POU domain containing, octamer-binding)
- Nova1 (NOVA alternative splicing regulator 1)
- Plpp3 (phospholipid phosphatase 3)
- Ptk2b (protein tyrosine kinase 2 beta)
- Rasip1 (Ras interacting protein 1)
- Relch (RAB11 binding and LisH domain, coiled-coil and HEAT repeat containing)
- Rgs1 (regulator of G-protein signaling 1)
- Rhpn1 (rhophilin, Rho GTPase binding protein 1)
- Rtf1 (Rtf1, Paf1/RNA polymerase II complex component, homolog (S. cerevisiae))
- Saxo2 (stabilizer of axonemal microtubules 2)
- Schip1 (schwannomin interacting protein 1)
- Serinc5 (serine incorporator 5)
- Stag2 (STAG2 cohesin complex component)
- Suco (SUN domain containing ossification factor)
- Tgfb3 (transforming growth factor, beta 3)
- Thap12 (THAP domain containing 12)
- Tmem68 (transmembrane protein 68)
- Tra2a (transformer 2 alpha)
- Trip13 (thyroid hormone receptor interactor 13)
- Ttyh3 (tweety family member 3)
- Unc5c (unc-5 netrin receptor C)
- Zc3h6 (zinc finger CCCH type containing 6)
- Zc3h7b (zinc finger CCCH-type containing 7B)

Predicted targets, score 90 to 100 (12):
Ap1g1, Hsd17b12, Cldn1, Egfl6, Sucla2, Pcdh17, Ldaf1, Prom2, Kmt5b, Gcg, Ythdf1, Tab2

Transcript models since retired from RefSeq, score 80 or more (2):
NM_001108631, NM_001109374

microRNA: rno-miR-140-3p
